childhood hypophosphatasia
Homo sapiens, Alliance of Genome Resources disease annotations

A hypophosphatasia that has material basis in an autosomal recessive mutation of the ALPL gene on chromosome 1p36.12.

Identifier: DOID:0110915
Synonyms: hypophospatasia, childhood
Parent terms: is a hypophosphatasia
Evidence codes: IAGP association of genotype and phenotype; IEA electronic annotation

Associated genes (1):
- ALPL (alkaline phosphatase, biomineralization associated): implicated via orthology, IEA based on Alpl (Mmu) | implicated, IAGP
